Organism: Homo sapiens
Source: Harmonizome dataset COMPARTMENTS Text-mining Protein Localization Evidence Scores
Set type: cellular component
Association: protein-cellular component associations from automated text-mining of biomedical literature
Measurement: association by text-mining

Genes (30):
RPS18P12, RPS18, RPL6, MRPL3, RPL3, RPS8, RPS10, RPL35, CYP4B1, RPL22, RPL5, RPL8, RPL36, RPS19, RPL14, RNASEH2A, RPS17, RPS5, FDXR, HAO1, HAO2, RPS2, SAMM50, TKT, RPS14,
RPS3, BBOX1, PIK3C2A, FUS, GLUL

Gene set: cyanelle
A plastid that contains unstacked, phycobilisome-bearing thylakoid membranes and is surrounded by a double membrane with a peptidoglycan layer in the intermembrane space between the two envelope membranes. Cyanelles are characteristic of algae in the class Glaucophyta, and may represent an ancestral form of plastid. (Gene Ontology, GO_0009842)
